# germ-line cyst formation

Organism: Danio rerio
Source: ZFIN single-gene phenotypes, by affected structure or process
Aspect: biological process

Formation of a group of interconnected cells derived from a single gonial founder cell.

Genes whose perturbation gives this phenotype (1):
- dazl (deleted in azoospermia like): (disrupted) dazl<ae57/ae57> ZDB-PUB-210317-5

Identifier: GO:0048134
Synonyms: germline cyst formation
Parent terms: is a cell population proliferation; part of germ cell development
